Organism: Homo sapiens
Source: ChEA3 tissue library, endocrine glands
Content: genes co-expressed with the factor in samples of this tissue

Co-expressed genes (300):
MRPS23, NEUROD1, ZC3H8, INPP5F, SLC24A2, SOX11, SLC13A5, ZNF333, DAAM1, PAQR8, PTGR3, RP11-179A10.2, RP11-154D6.2, ZNF3, SIX3, RNF152, C5orf63, EFR3B, MTND4LP30, ABC12-47043100G14.2, ABC8-43014700C16.1, ABHD17AP7, AC005042.1, AC005626.3, AC005794.1,
AC006070.12, AC006133.3, AC006160.8, AC006328.1, AC006335.10, AC006335.6, AC006366.3, AC006390.4, AC006445.1, AC006499.9, AC006989.2, AC007115.3, AC007322.1, AC007322.5, AC007322.7, AC007742.3, AC007967.2, AC007967.4, AC008622.1, AC008641.1, AC008834.2, AC009121.1, LINC03052, AC009491.2, AC009892.2,
AC009947.2, AC009963.4, AC009969.1, AC010086.5, AC010141.6, AC010141.8, AC010154.2, AC010492.4, AC010518.2, AC010518.3, AC011380.1, AC012005.2, AC012306.2, AC012363.1, AC015818.6, AC016734.1, AC017019.1, AC018902.1, AC022210.1, AC026449.1, AC055866.1, AC063956.1, AC063956.2, AC069499.1, AC073130.2,
AC078974.2, AC087499.8, AC087651.1, AC087651.2, AC091304.1, AC092601.1, AC092628.3, AC097463.2, AC098784.1, AC103563.6, AC104581.1, AC105009.1, AC114755.2, AC126407.1, AC127391.3, AC133104.2, AC137675.1, AF196972.10, AF228730.5, AF254982.2, AL049872.1, AL133475.1, AL135842.1, AL138751.1, AL158839.1,
AL162426.1, AL353997.11, AL356135.1, AL645922.1, AP000457.2, AP000567.27, AP001506.1, AP001888.1, AP006294.2, BPY2, BPY2B, BPY2C, BPY2DP, BTG4P1, BX682235.1, CCND3P2, CDRT15P2, CDY10P, CDY15P, CDY17P, CDY18P, CDY19P, CDY1B, CDY20P, CDY22P,
CDY2B, CDY3P, CDY5P, CDY8P, CDY9P, CH17-184J24.2, CH17-184J24.3, CH17-184J24.4, CH17-184J24.5, CH17-220P3.1, CH17-220P3.2, CH17-220P3.3, CH17-223I5.10, CH17-223I5.7, COL11A2P1, COX5BP8, CR753845.1, CR759815.1, CR847794.1, CRIP1P1, CRYGGP, CST12P, CST2P1, CST9LP1, CT476828.1,
CT476828.10, CT476828.12, CT476828.13, CT476828.14, CT476828.15, CT476828.16, CT476828.17, CT476828.18, CT476828.19, CT476828.2, CT476828.23, CT476828.24, CT476828.25, CT476828.3, CT476828.4, CT476828.6, CT476828.7, CT476828.8, CT476828.9, CT47A10, CT47A2, CT47A3, CT47A4, CT47A5, CT47A8,
CT47A9, CTB-23I7.2, CTC-258N23.3, CTC-394G3.2, CTC-550B14.10, CTD-2031P19.4, CTD-2054H24.1, CTD-2057D4.2, CTD-2060F24.1, CTD-2132H18.3, CTD-2194M22.1, CTD-2230M5.1, CTD-2331H12.9, CTD-2358C21.2, CTD-2538G9.3, CTD-2616J11.15, CTD-3073N11.7, CTD-3216D2.4, CYCSP12, CYCSP42, CYCSP46, CYP2C56P, CYP3A137P, CYP3A54P, DASS-23B5.2,
DEFB104A, DEFB104B, DEFB105B, DEFB106B, DEFB113, DEFB114, DLGAP5P1, DNAJC19P2, DNAJC19P3, DUX4L1, DUX4L2, DUX4L3, DBET, DUX4L5, DUX4L6, FGFR1OP2P1, FKBP4P8, GAPDHP17, GEMIN2P1, GNG5P1, GPM6BP1, GPM6BP2, GS1-309P15.3, GS1-388B5.6, GS1-388B5.8,
GU182338.2, GU182339.6, GU182343.5, GU182352.6, GU182353.5, GU182354.3, GU182354.5, GU182355.5, GU182357.5, GU182358.3, GU182360.3, HCG19P, HIGD1AP15, HLA-DQB3, HLA-N, HMGA1P6, HMGB1P22, HPRT1P3, HSFY5P, HSFY6P, HSFY7P, HSFY8P, HSPE1P24, IGHD1-1, IGHD1-14,
IGHD1-20, IGHD1-26, IGHD1-7, IGHD1OR15-1A, IGHD1OR15-1B, IGHD2-21, IGHD2OR15-2A, IGHD2OR15-2B, IGHD4-11, IGHD4-17, IGHD4-23, IGHD4-4, IGHD4OR15-4A, IGHD4OR15-4B, IGHD5-12, IGHD5-18, IGHD5-24, IGHD5-5, IGHD5OR15-5A, IGHD5OR15-5B, IGHD6-13, IGHD6-19, IGHD6-25, IGHD6-6, IGHD7-27,
IGHV1OR16-2, IGHV3-50, IGHVII-1-1, IGHVII-22-1, IGHVII-33-1, IGHVII-40-1, IGHVII-49-1, IGHVII-51-2, IGHVII-53-1, IGHVII-62-1, IGHVII-67-1, IGHVII-74-1, IGHVIII-13-1, IGHVIII-22-2, IGHVIII-25-1, IGHVIII-26-1, IGHVIII-47-1, IGHVIII-5-1, IGHVIII-5-2, IGHVIII-67-3, IGHVIV-44-1, IGKV2-23, IGKV2D-36, IGKV3-25, IGKV3-34

Transcription factor: ZNF280B (zinc finger protein 280B)
